# PMC6991993-pone.0228565.s001.xlsx-Sheet1-HLF HLF

Organism: Homo sapiens
Source: Enrichr library Rummagene transcription factors
Set type: gene sets mined from supplementary tables of open-access papers
Resource: https://rummagene.com/

Genes (46):
- IGF1R (insulin like growth factor 1 receptor)
- HOOK3 (hook microtubule tethering protein 3)
- XRCC2 (X-ray repair cross complementing 2)
- ING4 (inhibitor of growth family member 4)
- VHL (von Hippel-Lindau tumor suppressor)
- TSC2 (TSC complex subunit 2)
- WAS (WASP actin nucleation promoting factor)
- XPO1 (exportin 1)
- CILK1 (ciliogenesis associated kinase 1)
- TSHR (thyroid stimulating hormone receptor)
- TRRAP (transformation/transcription domain associated protein)
- HSP90AA1 (heat shock protein 90 alpha family class A member 1)
- IL7R (interleukin 7 receptor)
- HRAS (HRas proto-oncogene, GTPase)
- USP9X (ubiquitin specific peptidase 9 X-linked)
- WRN (WRN RecQ like helicase)
- TRIM24 (tripartite motif containing 24)
- IGF2 (insulin like growth factor 2)
- IRF4 (interferon regulatory factor 4)
- HSP90AA4P (heat shock protein 90 alpha family class A member 4, pseudogene)
- HSP90AB3P (heat shock protein 90 alpha family class B member 3, pseudogene)
- TRIM33 (tripartite motif containing 33)
- IKZF1 (IKAROS family zinc finger 1)
- TSC1 (TSC complex subunit 1)
- HNF1A (HNF1 homeobox A)
- UBR5 (ubiquitin protein ligase E3 component n-recognin 5)
- WT1 (WT1 transcription factor)
- IRS2 (insulin receptor substrate 2)
- IL21R (interleukin 21 receptor)
- NSD2 (nuclear receptor binding SET domain protein 2)
- IKBKE (inhibitor of nuclear factor kappa B kinase subunit epsilon)
- TPR (translocated promoter region, nuclear basket protein)
- ZNF384 (zinc finger protein 384)
- HSP90AB1 (heat shock protein 90 alpha family class B member 1)
- ZNF521 (zinc finger protein 521)
- IL2 (interleukin 2)
- UGT1A1 (UDP glucuronosyltransferase family 1 member A1)
- IDH1 (isocitrate dehydrogenase (NADP(+)) 1)
- IKBKB (inhibitor of nuclear factor kappa B kinase subunit beta)
- IDH2 (isocitrate dehydrogenase (NADP(+)) 2)
- TRIP11 (thyroid hormone receptor interactor 11)
- XPC (XPC complex subunit, DNA damage recognition and repair factor)
- IL6ST (interleukin 6 cytokine family signal transducer)
- ITGA10 (integrin subunit alpha 10)
- IGF2R (insulin like growth factor 2 receptor)
- XPA (XPA, DNA damage recognition and repair factor)

Study: PMC6991993
